# Nasopharyngeal carcinoma

Organism: Homo sapiens
Source: Harmonizome dataset CTD Gene-Disease Associations
Set type: disease
Association: gene-disease associations by manual literature curation
Measurement: association by literature curation

A pharynx cancer that is located_in the nasopharynx, the uppermost region of the pharynx or throat, where the nasal passages and auditory tubes join the remainder of the upper respiratory tract. (Human Disease Ontology, DOID_9261)

Genes (18):
- BAP1 (BRCA1 associated deubiquitinase 1)
- CCND1 (cyclin D1)
- CDKN2A (cyclin dependent kinase inhibitor 2A)
- PIK3CA (phosphatidylinositol-4,5-bisphosphate 3-kinase catalytic subunit alpha)
- PTEN (phosphatase and tensin homolog)
- ERBB3 (erb-b2 receptor tyrosine kinase 3)
- ERBB2 (erb-b2 receptor tyrosine kinase 2)
- AKT2 (AKT serine/threonine kinase 2)
- TP53 (tumor protein p53)
- NPCA1 (Nasopharyngeal carcinoma 1)
- NPCA2 (Nasopharyngeal carcinoma, susceptibility to, 2)
- MMP2 (matrix metallopeptidase 2)
- CSTA (cystatin A)
- SYNE1 (spectrin repeat containing nuclear envelope protein 1)
- KRAS (KRas proto-oncogene, GTPase)
- ERCC1 (ERCC excision repair 1, endonuclease non-catalytic subunit)
- SOD2 (superoxide dismutase 2)
- ARID1A (AT-rich interaction domain 1A)

Link: http://ctdbase.org/detail.go?type=disease&acc=MESH:C538339
